# L-glutamate dehydrogenase [NAD(P)+] activity

Organism: Drosophila melanogaster
Source: Gene Ontology annotations
Aspect: molecular function
Evidence codes: IEA electronic annotation

Catalysis of the reaction: L-glutamate + NAD(P)+ + H2O = 2-oxoglutarate + NH4+ + NAD(P)H + H+.

Genes annotated directly (2):
- bb8 (big bubble 8): enables, IEA
- Gdh (Glutamate dehydrogenase): enables, IEA

Identifier: GO:0004353
Synonyms: L-glutamate:NAD(P)+ oxidoreductase (deaminating)
Parent terms: is a amino-acid dehydrogenase [NAD(P)+] activity
Child terms with annotated genes: L-glutamate dehydrogenase (NAD+) activity (2); L-glutamate dehydrogenase (NADP+) activity (1)
